Organism: Homo sapiens
Source: Harmonizome dataset HMDB Metabolites of Enzymes
Set type: metabolite
Association: protein-metabolite associations by manual literature curation
Measurement: association by literature curation

Genes (34):
- APOA1 (apolipoprotein A1)
- APOA4 (apolipoprotein A4)
- APOA5 (apolipoprotein A5)
- APOB (apolipoprotein B)
- APOC3 (apolipoprotein C3)
- APOE (apolipoprotein E)
- CD36 (CD36 molecule (CD36 blood group))
- CEL (carboxyl ester lipase)
- CES1 (carboxylesterase 1)
- CETP (cholesteryl ester transfer protein)
- CPT1A (carnitine palmitoyltransferase 1A)
- CPT1B (carnitine palmitoyltransferase 1B)
- CPT2 (carnitine palmitoyltransferase 2)
- DGAT1 (diacylglycerol O-acyltransferase 1)
- DGAT2 (diacylglycerol O-acyltransferase 2)
- LIPA (lipase A, lysosomal acid type)
- LIPC (lipase C, hepatic type)
- LIPE (lipase E, hormone sensitive type)
- LIPF (lipase F, gastric type)
- LIPG (lipase G, endothelial type)
- LPL (lipoprotein lipase)
- MGLL (monoglyceride lipase)
- MOGAT1 (monoacylglycerol O-acyltransferase 1)
- MOGAT2 (monoacylglycerol O-acyltransferase 2)
- MOGAT3 (monoacylglycerol O-acyltransferase 3)
- MTTP (microsomal triglyceride transfer protein)
- P4HB (prolyl 4-hydroxylase subunit beta)
- PLB1 (phospholipase B1)
- PNLIP (pancreatic lipase)
- PNLIPRP1 (pancreatic lipase related protein 1)
- PNLIPRP2 (pancreatic lipase related protein 2 (gene/pseudogene))
- PNPLA3 (patatin like domain 3, 1-acylglycerol-3-phosphate O-acyltransferase)
- PNPLA4 (patatin like domain 4, phospholipase and triacylglycerol lipase)
- SLC27A1 (solute carrier family 27 member 1)

Set: TG(20:2n6/24:1(15Z)/22:5(7Z,10Z,13Z,16Z,19Z))
Link: http://www.hmdb.ca/metabolites/HMDB53456
